microRNA set: metanephric mesenchymal cell differentiation
Species: Homo sapiens
Database: miEAA, miRPathDB GO Biological process mature

microRNAs (1):
- hsa-miR-21-5p
